# SLC37A4

Organism: Homo sapiens
Source: miEAA, NPInter precursor

microRNAs (6):
hsa-mir-107, hsa-mir-222, hsa-mir-29c, hsa-mir-320a, hsa-mir-451a, hsa-mir-6838
